Kinase: ROCK1 (Rho associated coiled-coil containing protein kinase 1)
Organism: Homo sapiens
Source: KEA3, NetworKIN library
Content: substrates predicted by NetworKIN

Predicted substrates (320):
AC012652.1, ACIN1, ACTA1, ACTB, ACTG1, ADD2, AGTR1, AKT1, AKT2, AKT3, AMPH, APC, APC2, APP, ARG1, ARHGAP1, ARHGAP17, ARHGAP21, ARHGAP24, ARHGAP29, ARHGAP5, ARHGAP8, ARHGDIA, ARHGEF1, ARHGEF12,
ARHGEF17, ARHGEF18, ARHGEF6, ARHGEF7, ASS1, BAD, BAIAP2, BCL2, BCR, BNIP2, BRAF, BRCA1, CA2, CABLES1, CALD1, CAMK2B, CAMK4, CASP3, CASP9, CAT, CAV1, CD2AP, CD44, CDC25A, CDC34,
CDC42EP1, CDC42EP4, CDH1, CDH17, CDH5, CDK5, CDKN1B, CEP55, CFL1, CFL2, CFTR, CLIP1, CLTCL1, CNN1, CREBBP, CRK, CRTC2, CSNK2A1, CTNNA1, CTNNB1, CTNND1, CYP17A1, DAG1, DAPK3, DCC,
DES, DIAPH1, DMD, DNMBP, DOCK10, DOCK11, DPYSL2, DPYSL5, ECT2, EDNRA, EEF1A1, EGFR, EIF4EBP1, ELK1, ENAH, ENG, EPHB3, ERBB2, ESR1, ETV5, EZR, F11, FES, FGF2, FHOD1,
FLNA, FLT1, FNBP1, FNBP1L, FOS, FOXG1, FOXO1, FOXO3, FYN, GFAP, GJA1, GLB1, GNA13, GNAQ, GSK3A, GTF2F1, GTF2I, HDAC4, HIF1A, HNF4A, HNRNPA1, HSP90AA1, HSPB1, ICAM1, IGF1R,
ILK, INSR, IPMK, IRS1, IRS2, ITGB3, ITGB4, ITSN1, ITSN2, JAK1, JAK2, JUP, KALRN, KDR, KIF20A, L1CAM, LIMK1, LMNA, MAGI2, MAP2, MAP3K1, MAP3K11, MAP3K4, MAPK1, MAPK12,
MAPK14, MAPK3, MAPK8, MAPK8IP1, MAPK8IP3, MAPK9, MAPKAP1, MAPKAPK2, MARCKS, MAST2, MAST3, MAT1A, MBTPS1, MLC1, MLST8, MRTFA, MSN, MTOR, MYH10, MYH9, MYL12A, MYL12B, MYL2, MYL9, MYLK,
MYOCD, MYOG, NCOR1, NEFL, NEIL1, NET1, NFATC2, NOP53, NOS3, NOSIP, NOSTRIN, NOTCH1, NUDC, NUMB, OSBP, PAK2, PAK4, PAK5, PAK6, PARD3, PARK7, PAWR, PDE5A, PDK1, PDPK1,
PFN2, PHIP, PI4KB, PIK3C3, PIK3R1, PIKFYVE, PIN1, PIP4K2A, PIP5K1B, PIP5K1C, PKN2, PKP4, PLCB1, PLCB3, PLD1, PLD2, PLEK, PLEKHG6, PLK1, PLXNA4, PLXNB1, PPARGC1A, PPP1CB, PPP1CC, PPP1R12A,
PPP1R14A, PPP1R14B, PPP1R16B, PPP1R1A, PRKAA2, PRKCA, PRKCD, PRKCE, PRKCG, PRKCH, PRKCI, PRKCQ, PRKD1, PSMD1, PTEN, PTPN3, PXN, RACGAP1, RAD51, RAF1, RB1CC1, RELA, RFX1, RHOA, RHOB,
RHOC, RHOD, RHOQ, RICTOR, RND3, ROCK1, ROCK2, RPS6KA3, RPS6KB1, RPS6KB2, RPTOR, RRAGD, RTKN, RTN4, S1PR1, S1PR3, SETD2, SF1, SH3GL2, SH3GLB2, SH3KBP1, SIRT1, SIRT2, SLC12A2, SLC9A1,
SLC9A3, SLK, SMAD2, SMAD3, SOS1, SP1, SPAG9, SPECC1L, SPHK1, SPN, SPP1, SRC, SRF, SRFBP1, SRGAP1, SRGAP2, SRPRA, SSR1, STAR, STARD8, STAT3, STK11, STK3, STK4, TAX1BP3,
TECR, TGFBR1, THBS3, TJP1, TNNI3, TP53, TPM2, TSC1, TSC2, USP14, UTRN, VAV2, VDAC1, VIM, VTN, WASF2, WFS1, YWHAB, ZBTB17, ZBTB7A
